# PMC9171028-Table3.XLS-Supplementary Material 3-TGFBR2 TGFBR2

Organism: Homo sapiens
Source: Enrichr library Rummagene kinases
Set type: gene sets mined from supplementary tables of open-access papers
Resource: https://rummagene.com/

Genes (17):
CCND1, CD8B, LGALS9B, CXCL1, CTLA4, ELK1, CXCL3, TAP1, LGALS9, CD8B2, AHR, STAT1, CD70, IFIT2, AKT3, CXCL2, LGALS9C

Study: PMC9171028
